Organism: Homo sapiens
Source: Harmonizome dataset GWASdb SNP-Phenotype Associations
Set type: phenotype
Association: gene-phenotype associations by manual GWAS curation
Measurement: genetic association by data aggregation from genome-wide association and other genetic association studies

Genes (85):
COL18A1 MORC4 CLDN2 BACH1 PPFIBP1 TAFA5 NR5A2 DAB2 IL17F SBF2 BICD1 CLPTM1L LDLRAD4 PRB2 DAPK1 DELEC1 GRID1 RNF149 ABO LPIN2 MYO1D BCAR1 SMTN PRKN DGKH
RNF43 DCP1B CAMK4 HNF1A PVT1 GTF2H1 CTNNA2 PREX2 ERO1B BTRC WWOX ANKRD12 CDC42BPG SUGCT IMPG2 SGMS1 FAM149A SYNDIG1 RUNX2 SIM1 MGST2 ASTN2 POC1B NXPH1 L3MBTL4
EMILIN2 AVEN KIAA1217 HNF4G ATP8B1 CHST3 CAB39L UBASH3B TP63 EML6 TGFBR2 KCNH8 FNBP1L SMOC1 LPAR1 RAC2 ZNF831 APTX TMEM213 CTIF PRKCA SMU1 ATP13A4 BORCS8 BAZ2B
SLC67A1 IGSF21 IQSEC1 LGR4 DSCAM NRG3 WHRN ACSM1 KCNK10 LIN7C

Set: abnormality of the pancreas
An abnormality of the pancreas. (Human Phenotype Ontology, HP_0001732)
Link: http://jjwanglab.org/gwasdb/gwasdb2/gwasdb2/go_trait/HP:0001732
